# ZNF384 (zinc finger protein 384)

Organism: Homo sapiens
Source: ChEA3 tissue library, muscle
Content: genes co-expressed with the factor in samples of this tissue

Co-expressed genes (300):
ATN1, CNOT3, DVL3, CHERP, ATXN2L, CIZ1, PTOV1, RAB11B, TAF6, FBRS, HNRNPUL1, PTPN23, RNF44, XRCC1, WIZ, BRPF3, SF3A2, PYGO2, SAP130, POM121, RANBP3, ZMIZ2, SF3A1, PRCC, SUFU,
GIT1, CPSF1, TCEA2, PCGF2, LDB1, CABLES2, HNRNPUL2-BSCL2, SSBP3, RING1, DCAF15, PHC1, POLDIP3, CPSF7, LRCH4, SMPD4, MLLT1, INPP5E, CSNK1D, MBD6, GNAS, TEAD3, UBE2I, PSKH1, SF1, POM121C,
CRTC1, GGA3, GORASP2, ZNF513, GNB2, SMG7, MLF2, PROSER1, XAB2, SAFB, SZRD1, INTS15, ZNF362, RUSC1, RAC1, TMEM39B, TBC1D13, SCAF1, MEN1, TNPO2, DCTN2, FHIP2B, NCOA5, ZNF777, UBE2J2,
HNRNPUL2, MRFAP1, SMARCB1, VAC14, FIZ1, UBA1, RALY, PPP6R1, MTA1, CCAR2, CLASRP, WBP11, SYVN1, RBM42, HNRNPA0, MED16, SUPT5H, LSM14A, TOR2A, KHSRP, FOXP4, AGPAT1, GMEB2, TRAPPC1, BCL9,
SAMD4B, FLOT2, EDC3, OTUD5, RAVER1, TAF1C, SETD1A, ZDHHC8, ZNF512B, PHF13, SORBS3, ANAPC2, STRN4, GTF2H4, UBQLN2, CASC3, ZNF446, MED15, CRTC2, ATP6V0C, REXO1, TBC1D25, ENTREP3, UBAP2L, PTMS,
CSK, PHC1P1, UBALD1, COASY, ZNF319, RHOT2, RNF167, ZNF212, ZFAND3, CXXC1, ZDHHC18, PHF1, SYNGAP1, TELO2, ACVR1B, AAAS, SPPL3, CIC, GSK3A, WDR6, PRRC2A, ZNF580, CTDSP1, ATXN7L3, CLPTM1,
DXO, TCF3, LARP1, ATG4B, HNRNPD, AGAP3, VAMP2, AAMP, TAF15, PATZ1, TRIM28, FGD1, ERF, ZBTB12, GRINA, KMT2B, INO80E, PAK4, RHBDD2, UBE2Q1, MAPK7, CAPZB, TMEM259, RAI1, NDOR1,
ANP32B, MOSPD3, BCL9L, STAU1, BCORL1, PBX2, HIRA, WBP2, RELA, ZMIZ1, MED29, SIX5, SCAF4, DTX3, CLK2, ACTMAP, ZC3H3, RFX1, HCN3, U2AF2, EPB41L1, RNF26, RAB7A, BTBD2, MINK1,
RUSF1, STK11IP, PACS1, ARMC7, CRAMP1, TSC22D4, ZNF444, RIPOR1, PRKRIP1, UPF1, DEAF1, RPL28, RP4-740C4.5, ZBED3, EIF2AK1, MGRN1, CSNK1G2, POLR2E, SMARCD1, NLGN3, CALM3, SPMIP4, ZNF598, PIAS3, ZNF775,
ARHGAP33, EMD, FKBP8, SSBP4, SPPL2B, POLR2A, SALL2, KHDRBS1, NRSN2, SIN3B, PLAGL2, TMEM222, DDX42, KATNB1, ILF3, TCF7L1, HSPBP1, FBXL6, PIP4P1, SCAMP2, SNAPC4, MARK2, COPS6, SLC25A6, TAB1,
TUBG2, GORASP1, TRPC4AP, ARHGAP39, NSMF, MAP1S, ATP13A1, ZMYM3, TRMT1, ACD, PRPF19, TEAD2, FBXL12, SRP68, DPH7, TPRN, C20orf96, SOX12, NME4, ZNF282, NUP62, LLGL1, DVL2, PAXX, C11orf68,
PPP2R1A, NELFB, MLST8, HNRNPH3, APEX1, CHAMP1, ZNF219, FAM168B, ZNF764, RTL5, RARA, RTL8C, TEPSIN, CHMP4B, RFNG, PPDPF, SRC, BSG, TRAF7, SLC35H1, DAZAP1, NOC4L, FUS, PGAP6, SMYD5
